# antigen processing and presentation of exogenous peptide antigen via MHC class Ib

Organism: Homo sapiens
Source: Gene Ontology annotations
Aspect: biological process
Evidence codes: IDA direct assay

The process in which an antigen-presenting cell expresses a peptide antigen of exogenous origin on its cell surface in association with an MHC class Ib protein complex. The peptide is typically a fragment of a larger exogenous protein which has been degraded within the cell. Class Ib here refers to non-classical class I molecules, such as those of the HLA-E gene family.

Genes annotated directly (7):
- HLA-F (major histocompatibility complex, class I, F): involved in, IDA PMID:23851683; IDA PMID:28636952
- B2M (beta-2-microglobulin): involved in, IDA PMID:10429675; IDA PMID:10843695; IDA PMID:15718280; IDA PMID:28636952; 2 more
- HLA-C (major histocompatibility complex, class I, C): involved in, IDA PMID:10429675
- HLA-G (major histocompatibility complex, class I, G): involved in, IDA PMID:15718280
- HLA-A (major histocompatibility complex, class I, A): involved in, IDA PMID:10843695
- HLA-B (major histocompatibility complex, class I, B): involved in, IDA PMID:9892618
- HLA-E (major histocompatibility complex, class I, E): involved in, IDA PMID:20195504; IDA PMID:30087334; IDA PMID:35705051

Complexes and other annotated entities (6):
- Classical MHC Ia complex, HLA-A-B2M: involved in, IDA PMID:10843695
- Classical MHC Ia complex, HLA-B-B2M: involved in, IDA PMID:9892618
- Classical MHC Ia complex, HLA-C-B2M: involved in, IDA PMID:10429675
- Nonclassical MHC Ib complex, HLA-E-B2M: involved in, IDA PMID:35705051
- Nonclassical MHC Ib complex, HLA-F-B2M: involved in, IDA PMID:28636952
- Nonclassical MHC Ib complex, HLA-G-B2M: involved in, IDA PMID:15718280

Identifier: GO:0002477
Synonyms: exogenous peptide antigen processing and presentation via MHC class Ib
Parent terms: is a antigen processing and presentation of peptide antigen via MHC class Ib; is a antigen processing and presentation of exogenous peptide antigen
